TNFRSF21 (Homo sapiens): relations recorded in curated interaction databases

TNFRSF21 interacts with APP (IntAct/DIP) [PMID 19225519]; CLIP3 (BioGRID) [PMID 22297296]; DNAJC8 (IntAct/BioGRID) [PMID 30021884]; ECT2 (BioGRID) [PMID 31586073]; ELAVL1 (BioGRID) [PMID 19322201]; KIF23 (BioGRID) [PMID 31586073]; MATR3 (IntAct/BioGRID) [PMID 21900206]; MAX (BIND) [PMID 12808131]; METTL6 (BioGRID) [PMID 21900206]; MOV10 (BioGRID) [PMID 22658674]; MYC (BIND) [PMID 12808131]; NGFR (IntAct) [PMID 23559013]; NSD1 (BioGRID) [PMID 15623156]; PSMD4 (BioGRID) [PMID 24829148]; RAC3 (BioGRID) [PMID 31871319]; RHOC (BioGRID) [PMID 31871319]; RHOJ (BioGRID) [PMID 31871319]; RHOQ (BioGRID) [PMID 31871319]; SGTA (IntAct/BioGRID) [PMID 32296183]; SMC1A (IntAct/BioGRID) [PMID 30021884]; STX11 (IntAct/BioGRID) [PMID 21900206]; TOP3B (BioGRID) [PMID 35748872]; TRADD (IntAct/BioGRID/HPRD) [PMID 9714541, 24374337]; WASH2P (IntAct) [PMID 21900206].
TNFRSF21 is in a complex with APP (CORUM) [PMID 19225519].